Organism: Homo sapiens
Source: ChEA3 tissue library, lymphatic
Content: genes co-expressed with the factor in samples of this tissue

Co-expressed genes (300):
TRAPPC2, ZFAND4, ZNF490, ZNF234, ZNF570, ZNF419, MLANA, ZNF136, DDX50P1, DOC2A, TMEM170A, NUP88, FAM221A, RAD54L2, TIMM10B, ZNF7, TARS3, TRNAU1AP, POU5F1B, FBXO48, PSPN, CRYZL1, SYT5, NOS1, RHD,
CATSPER2, POLN, DNAJC17, ALG11, NME6, RP11-468E2.4, TTYH1, SYCP3, CNOT2, MED23, AC016712.1, TRMT10B, PABIR3, MORN3, ACOXL, RP11-503N18.5, ZKSCAN3, FSAF1, DCLRE1C, SH2D3A, TMEM116, DNAJC24, ZNF527, MTFMT, MED17,
SAG, GSDMA, ZNF430, ZNF346, PPP5D1P, ZNF674, TNNT2, KIN, CLK3, CFAP97D1, MIER1, SUPT20H, ZNF20, PRR27, CTD-2369P2.10, MOG, LYRM7, OR13I1P, ZNF506, HINFP, ZNF236, ZNF852, CFAP107, TMEM78, ZNF283,
ZNF714, PPIAL4G, TBP, HYPK, MEIOC, PDE6A, RP11-286N22.8, PCDHA9, P2RX5-TAX1BP3, PHF20, DAPK2, ATP6V0A2, KCNA7, HMGB1P39, DMC1, TAF8, RIPPLY3, RP11-382D8.5, TRMT2B, TCEANC, HELB, TUT4, ATP1B4, RNF222, SNAPC3,
TRIM59, IRGQ, SECISBP2, CIDECP1, HAUS3, RP11-449H3.3, COX19, AL354828.1, BSND, ZNF396, RP11-473P24.2, RP11-809N15.3, KMT2E, MRPS17P1, TRAF3IP2, PCDHGA8, RP11-307A17.2, PMCHL1, YPEL1, RP11-346I3.2, ZNF669, COL28A1, PCYT1B, LRRC56, PGBD4,
VMAC, MS4A10, ZNF540, PKNOX1, CHURC1-FNTB, VCPIP1, ZNF530, P2RY10, ZNF394, GOLGA6L22, RP5-859M6.1, SLC28A2, TRIM38, BCAS4, HAP1, WDR83, KCNG4, RP11-365F18.3, CACNG8, RAD51C, PEBP1P3, ZNF225, STKLD1, CENPC, ELF1,
ANKRD44, RHBG, SLC35D4, PRR23C, CTD-2192J16.17, MTF2, CYP4F8, NWD1, RPS6P20, ZNF235, SIDT1, COPS7B, RP11-362F19.2, ZNF555, PSMD10P2, C12orf43, NCOR1, DTWD2, SCAPER, ZNF829, RC3H1, CTC-479C5.12, PHF12, MTND2P12, DNAJA2,
FRRS1, RP11-586D19.1, BPTF, PTCD3, CTC-539A10.7, HNRNPA1P54, RP13-93L13.2, RP11-805L22.2, AC012454.4, HERPUD1, RPL32P1, ZNF620, AL353898.1, PHC3, AP4E1, ZNF619, ZNF546, EBLN2, TUBD1, SPATA6L, ZDHHC24, RP5-1000K24.2, TAMM41, RASL10B, ZNF66,
RPL17P40, RPS7P15, XKR6, L2HGDH, GPR12, ZNF268, SPINK9, RBM48, BNIP3P37, RSBN1, RP3-340H11.2, ZNF492, ILDR1, C4orf36, ZNF567, PCDHGA6, TAF3, PCDHA10, CEP63, TMEM131L, PDE6B, ZNF253, AMER3, HEATR5B, RAD51B,
S100PBP, SLC25A26, RP1-34L19.1, DENND4A, RP11-270M14.1, IAPP, EFCAB5, JMJD6, RP11-77H9.1, SNX22, DAPP1, ZNF226, BEND2, CACNG2, CYP20A1, RUNDC1, SLC9B1, DDX24, CCDC163, CMB9-22P13.1, ZFP82, FRRS1L, CA6, RP1-308E4.1, IGHVII-30-43,
HYLS1, MYH7B, RP11-767N6.2, AC005281.1, APBA3, RUFY2, MPV17L, PLA2G4D, RP11-566K19.12, TERB1, ZBP1, ZNF675, MSH3, RP11-339B9.1, ZNF660, SLC16A7, YWHAQP5, KCNN1, AC010886.2, NDE1, RBBP5, CNOT4, ZNF786, DEGS2, ZNF708,
ZNF793, DIRAS2, GVINP1, C17orf75, SPIN2A, PLEKHD1, ARID4B, TGIF2, SLC25A45, RBM22P2, EMSY, ZBTB24, BRDT, ZNF557, RMC1, MRE11, HEMK1, RSRC2, LEMD3, SP4, IZUMO1, ETFBKMT, RPS20P22, N4BP2L1, CCDC66

Transcription factor: ZNF250 (zinc finger protein 250)
